# CMTM6

Organism: Homo sapiens
Source: miEAA, miRTarBase mature

microRNAs (53):
- hsa-miR-651-3p
- hsa-miR-6730-3p
- hsa-miR-3136-5p
- hsa-miR-548d-3p
- hsa-miR-532-3p
- hsa-miR-4490
- hsa-miR-1260b
- hsa-miR-378a-5p
- hsa-miR-4439
- hsa-miR-599
- hsa-miR-4477b
- hsa-miR-642b-3p
- hsa-miR-8063
- hsa-miR-144-3p
- hsa-miR-6857-3p
- hsa-miR-195-3p
- hsa-miR-4279
- hsa-miR-548h-3p
- hsa-miR-215-3p
- hsa-miR-6855-3p
- hsa-miR-548ac
- hsa-miR-2681-5p
- hsa-miR-548z
- hsa-miR-3913-3p
- hsa-miR-489-3p
- hsa-miR-545-5p
- hsa-miR-3148
- hsa-miR-378a-3p
- hsa-miR-642a-3p
- hsa-miR-128-3p
- hsa-miR-1277-5p
- hsa-miR-660-3p
- hsa-miR-6773-3p
- hsa-miR-16-2-3p
- hsa-miR-101-3p
- hsa-miR-215-5p
- hsa-miR-629-3p
- hsa-miR-4513
- hsa-miR-26b-5p
- hsa-miR-548bb-3p
- hsa-miR-6831-3p
- hsa-miR-134-5p
- hsa-miR-1260a
- hsa-miR-5193
- hsa-miR-92a-3p
- hsa-miR-136-5p
- hsa-miR-6749-3p
- hsa-miR-1224-3p
- hsa-miR-3118
- hsa-miR-888-3p
- hsa-miR-338-5p
- hsa-miR-192-5p
- hsa-miR-3161
